GO term: female mating behavior
Species: Homo sapiens
Database: Gene Ontology annotations
Description: The specific behavior of a female organism that is associated with reproduction.
Identifier: GO:0060180
Parent terms: is a mating behavior
Child terms with annotated genes: regulation of female receptivity (4)
Aspect: biological process
Evidence codes: IEA electronic annotation

Genes annotated directly (1):
- OXTR (oxytocin receptor): involved in, IEA

Further genes annotated to more specific terms (4):
- AVP (arginine vasopressin)
- AVPR1A (arginine vasopressin receptor 1A)
- NCOA1 (nuclear receptor coactivator 1)
- OXT (oxytocin/neurophysin I prepropeptide)
